microRNA: mmu-miR-378d
Species: Mus musculus
Database: DIANA-TarBase v9

Targets supported by HITS-CLIP (119):
- Acp2 (acid phosphatase 2, lysosomal)
- Agrn (agrin)
- Ahnak (AHNAK nucleoprotein)
- Anxa7 (annexin A7)
- Arap3 (ArfGAP with RhoGAP domain, ankyrin repeat and PH domain 3)
- Arhgef7 (Rho guanine nucleotide exchange factor)
- Arl4c (ADP-ribosylation factor-like 4C)
- Ash1l (ASH1 like histone lysine methyltransferase)
- Atosb (atos homolog B)
- Atrx (ATRX, chromatin remodeler)
- Atxn1l (ataxin 1-like)
- Atxn2l (ataxin 2-like)
- BC005537 (cDNA sequence BC005537)
- Bcl2l2 (BCL2-like 2)
- Brd7 (bromodomain containing 7)
- Cbl (Cbl proto-oncogene)
- Cct7 (chaperonin containing TCP1 subunit 7)
- Cdkn1a (cyclin dependent kinase inhibitor 1A)
- Cltc (clathrin heavy chain)
- Copg1 (coatomer protein complex, subunit gamma 1)
- Coro2a (coronin, actin binding protein 2A)
- Crebbp (CREB binding protein)
- Eea1 (early endosome antigen 1)
- Eif2ak4 (eukaryotic translation initiation factor 2 alpha kinase 4)
- Elf1 (E74 like ETS transcription factor 1)
- Elf4 (E74 like ETS transcription factor 4)
- Emilin2 (elastin microfibril interfacer 2)
- Fbxo11 (F-box protein 11)
- Fcgr1 (Fc receptor, IgG, high affinity I)
- Fndc3b (fibronectin type III domain containing 3B)
- Furin (furin, paired basic amino acid cleaving enzyme)
- Gm17087 (predicted gene 17087)
- Gm49368 (predicted gene, 49368)
- Hcfc1 (host cell factor C1)
- Hck (Hck proto-oncogene, Src family tyrosine kinase)
- Hps6 (HPS6, biogenesis of lysosomal organelles complex 2 subunit 3)
- Hsp90ab1 (heat shock protein 90 alpha (cytosolic), class B member 1)
- Huwe1 (HECT, UBA and WWE domain containing 1)
- Inpp5d (inositol polyphosphate-5-phosphatase D)
- Itgav (integrin alpha V)
- Itprid2 (ITPR interacting domain containing 2)
- Kat2b (K(lysine) acetyltransferase 2B)
- Kidins220 (kinase D-interacting substrate 220)
- Kif16b (kinesin family member 16B)
- Kmt2c (lysine (K)-specific methyltransferase 2C)
- Kmt2d (lysine (K)-specific methyltransferase 2D)
- Kpna4 (karyopherin subunit alpha 4)
- Lamp2 (lysosomal-associated membrane protein 2)
- Larp1 (La ribonucleoprotein 1, translational regulator)
- Limd1 (LIM domains containing 1)
- Lrp1 (low density lipoprotein receptor-related protein 1)
- Lyar (Ly1 antibody reactive clone)
- Macf1 (microtubule-actin crosslinking factor 1)
- Map3k1 (mitogen-activated protein kinase kinase kinase 1)
- Mdfic (MyoD family inhibitor domain containing)
- Med20 (mediator complex subunit 20)
- Mef2a (myocyte enhancer factor 2A)
- Mia2 (MIA SH3 domain ER export factor 2)
- Naa12 (N(alpha)-acetyltransferase 12, NatA catalytic subunit)
- Nav2 (neuron navigator 2)
- Ncoa3 (nuclear receptor coactivator 3)
- Nfat5 (nuclear factor of activated T cells 5)
- Nhlrc3 (NHL repeat containing 3)
- Nisch (nischarin)
- Npc2 (NPC intracellular cholesterol transporter 2)
- Nptn (neuroplastin)
- Nrp2 (neuropilin 2)
- Nsd1 (nuclear receptor-binding SET-domain protein 1)
- Pdcd6ip (programmed cell death 6 interacting protein)
- Phc3 (polyhomeotic 3)
- Pik3ap1 (phosphoinositide-3-kinase adaptor protein 1)
- Plau (plasminogen activator, urokinase)
- Plekho2 (pleckstrin homology domain containing O2)
- Plxnc1 (plexin C1)
- Ppp2r2d (protein phosphatase 2, regulatory subunit B, delta)
- Ppp6c (protein phosphatase 6, catalytic subunit)
- Prkcd (protein kinase C, delta)
- Prrc2c (proline-rich coiled-coil 2C)
- Psmb2 (proteasome (prosome, macropain) subunit, beta type 2)
- Qki (quaking, KH domain containing RNA binding)
- Ralgapb (Ral GTPase activating protein, beta subunit (non-catalytic))
- Ranbp2 (RAN binding protein 2)
- Raver1 (ribonucleoprotein, PTB-binding 1)
- Relch (RAB11 binding and LisH domain, coiled-coil and HEAT repeat containing)
- Rere (arginine glutamic acid dipeptide (RE) repeats)
- Rnf213 (ring finger protein 213)
- Rps6ka1 (ribosomal protein S6 kinase A1)
- Rrbp1 (ribosome binding protein 1)
- Rrn3 (RRN3 RNA polymerase I transcription factor homolog (yeast))
- Sash1 (SAM and SH3 domain containing 1)
- Senp1 (SUMO1/sentrin specific peptidase 1)
- Senp6 (SUMO/sentrin specific peptidase 6)
- Setx (senataxin)
- Sgms1 (sphingomyelin synthase 1)
- Siglec1 (sialic acid binding Ig-like lectin 1, sialoadhesin)
- Slc39a1 (solute carrier family 39 (zinc transporter), member 1)
- Slc6a8 (solute carrier family 6 (neurotransmitter transporter, creatine), member 8)
- Smg7 (SMG7 nonsense mediated mRNA decay factor)
- Son (Son DNA binding protein)
- Spred3 (sprouty-related EVH1 domain containing 3)
- Tcf20 (transcription factor 20)
- Tcof1 (treacle ribosome biogenesis factor 1)
- Tet3 (tet methylcytosine dioxygenase 3)
- Tfdp1 (transcription factor Dp 1)
- Tfip11 (tuftelin interacting protein 11)
- Tgfbi (transforming growth factor, beta induced)
- Tpr (translocated promoter region, nuclear basket protein)
- Trim8 (tripartite motif-containing 8)
- Tsc22d2 (TSC22 domain family, member 2)
- Ttbk2 (tau tubulin kinase 2)
- Ttc7 (tetratricopeptide repeat domain 7)
- Ube2d2a (ubiquitin-conjugating enzyme E2D 2A)
- Ube3a (ubiquitin protein ligase E3A)
- Ubp1 (upstream binding protein 1)
- Wdfy3 (WD repeat and FYVE domain containing 3)
- Zfp710 (zinc finger protein 710)
- Zfp950 (zinc finger protein 950)
- Zswim8 (zinc finger SWIM-type containing 8)
- Zzz3 (zinc finger, ZZ domain containing 3)
